endoplasmic reticulum organization
Homo sapiens, miEAA, miRPathDB GO Biological process mature

microRNAs (2):
- hsa-miR-33b-5p
- hsa-miR-33a-5p
